TRMT5
Homo sapiens, miEAA, NPInter mature

microRNAs (5):
hsa-miR-548e-3p, hsa-miR-548a-3p, hsa-miR-206, hsa-miR-1-3p, hsa-miR-548f-3p
